katanin complex
Bos taurus, Gene Ontology annotations

A complex possessing an activity that couples ATP hydrolysis to the severing of microtubules; usually a heterodimer comprising a catalytic subunit (often 60kDa) and a regulatory subunit (often 80 kDa).

Identifier: GO:0008352
Parent terms: is a microtubule associated complex; part of microtubule organizing center
Aspect: cellular component
Evidence codes: IBA biological aspect of ancestor; IEA electronic annotation

Genes annotated directly (4):
- KATNA1 (katanin catalytic subunit A1): part of, IEA
- KATNAL1 (katanin catalytic subunit A1 like 1): part of, IEA
- KATNB1 (katanin regulatory subunit B1): part of, IEA; IBA
- KATNBL1 (katanin regulatory subunit B1 like 1): part of, IBA
